Disease: aplastic anemia
Species: Saccharomyces cerevisiae S288C
Database: Alliance of Genome Resources disease annotations
Description: A normocytic anemia that is characterized by a deficiency of red blood cells, white blood cells and platelets produced by bone marrow.
Identifier: DOID:12449
Synonyms: aplastic anemias; hypoplastic anemia; hypoplastic anemias
Parent terms: is a normocytic anemia; is a Bone Marrow Failure Disorders
Child terms with annotated genes: congenital hypoplastic anemia (46); sideroblastic anemia (12)
Evidence codes: IEA electronic annotation

Associated genes (8):
- CBF5 (pseudouridine synthase CBF5): implicated via orthology, IEA based on DKC1 (Hsa)
- APC2 (anaphase promoting complex subunit 2): marker via orthology, IEA based on ANAPC2 (Hsa)
- EST2 (telomerase reverse transcriptase): marker via orthology, IEA based on TERT (Hsa)
- GAT1 (Gat1p): marker via orthology, IEA based on GATA2 (Hsa)
- GTT2 (glutathione transferase GTT2): implicated via orthology, IEA based on GSTT1 (Hsa)
- SDO1 (guanine nucleotide exchange factor SDO1): implicated via orthology, IEA based on SBDS (Hsa)
- GZF3 (Gzf3p): marker via orthology, IEA based on GATA2 (Hsa)
- DAL80 (Dal80p): marker via orthology, IEA based on GATA2 (Hsa)

Further genes annotated to more specific terms (57):
ATM1, CCA1, ECM10, GRX5, HEM1, HEM25, JAC1, MPH1, MSY1, NAM2, PUS1, PUS2, RAD1, RAD51, RPL11A, RPL11B, RPL15A, RPL15B, RPL18A, RPL18B, RPL26A, RPL26B, RPL27A, RPL27B, RPL2A,
RPL2B, RPL33A, RPL33B, RPL35A, RPL35B, RPL5, RPS0A, RPS0B, RPS10A, RPS10B, RPS17A, RPS17B, RPS19A, RPS19B, RPS20, RPS22A, RPS22B, RPS24A, RPS24B, RPS26A, RPS26B, RPS27A, RPS27B, RPS28A, RPS28B,
RPS29A, RPS29B, RPS7A, RPS7B, SSC1, SYO1, TSR2
